Organism: Mus musculus
Source: Gene Ontology annotations
Aspect: cellular component
Evidence codes: IEA electronic annotation; ISO sequence orthology; ISS sequence or structural similarity

Genes annotated directly (3):
- Cul1 (cullin 1): part of, IEA; ISO
- Fbxw7 (F-box and WD-40 domain protein 7): part of, ISS; ISO
- Prkn: part of, IEA; ISO

GO term: Parkin-FBXW7-Cul1 ubiquitin ligase complex
A ubiquitin ligase complex containing Parkin (PARK2), the F-box protein FBXW7 (also called SEL-10) and a cullin from the Cul1 subfamily; substrate specificity is conferred by the F-box protein.
Identifier: GO:1990452
Synonyms: Park2-FBXW7-Cul1 complex; Parkin-FBXW7-Cul1 protein complex; Parkin/Cul1/F-box protein complex; PRKN-FBXW7-Cul1 complex
Parent terms: is a ubiquitin ligase complex
